# Abnormal Cerebellar Purkinje Cell Layer MP:0000875

Organism: Mus musculus
Source: Enrichr library MGI Mammalian Phenotype Level 4 2024
Set type: genes associated with a phenotype
Resource: http://www.informatics.jax.org/

Genes (29):
Abcd2, Acp2, Agtpbp1, Akap12, Astn1, Atoh1, Bicd2, Cln3, Dab1, Cit, Foxp2, Gas1, Gli3, Grid2, Herc1, Kcnj6, Lpin2, Marveld1, Myh10, Ncoa1, Plxnb2, Reln, Rora, Thrb, Tmem176b,
Trp53, Unc5c, Vim, Wdr45
